postsynaptic ER
Homo sapiens, SynGO expert annotations, shown on human orthologs

Parent terms: under postsynapse
Child terms with annotated genes: postsynaptic ER membrane (2); postsynaptic SER (4)

Genes annotated directly (3):
- CALR (calreticulin): (Cultured neurons, Antibody, Super resolution) PMID 33239744
- EIF2B2 (eukaryotic translation initiation factor 2B subunit beta): (Intact tissue, Antibody, Electron Microscopy) PMID 9870948
- VAPB (VAMP associated protein B and C): (Cultured neurons, Intact tissue, Antibody, Western blot, Biochemical fractionation, Super resolution) PMID 30841933

Further genes annotated to more specific terms (6):
ITPR1 PLCB4 FRRS1L MYO5A PSEN1 CPT1C
